Organism: Homo sapiens
Source: miEAA, GO Annotations indirect mature

microRNAs (730):
hsa-let-7a-3p, hsa-let-7a-5p, hsa-let-7b-3p, hsa-let-7b-5p, hsa-let-7c-5p, hsa-let-7d-5p, hsa-let-7e-5p, hsa-let-7f-1-3p, hsa-let-7f-5p, hsa-let-7g-5p, hsa-let-7i-5p, hsa-miR-1-3p, hsa-miR-100-3p, hsa-miR-100-5p, hsa-miR-101-3p, hsa-miR-103a-2-5p, hsa-miR-103a-3p, hsa-miR-106a-3p, hsa-miR-106a-5p, hsa-miR-106b-3p, hsa-miR-106b-5p, hsa-miR-107, hsa-miR-10a-3p, hsa-miR-10a-5p, hsa-miR-10b-5p,
hsa-miR-1197, hsa-miR-1200, hsa-miR-1204, hsa-miR-1207-3p, hsa-miR-122-5p, hsa-miR-1226-5p, hsa-miR-122b-5p, hsa-miR-1236-3p, hsa-miR-1237-3p, hsa-miR-1237-5p, hsa-miR-1238-3p, hsa-miR-124-3p, hsa-miR-1247-3p, hsa-miR-1250-3p, hsa-miR-1251-3p, hsa-miR-1253, hsa-miR-125a-3p, hsa-miR-125b-1-3p, hsa-miR-125b-5p, hsa-miR-126-3p, hsa-miR-1262, hsa-miR-1264, hsa-miR-1266-3p, hsa-miR-1270, hsa-miR-1276,
hsa-miR-1277-5p, hsa-miR-128-3p, hsa-miR-1281, hsa-miR-1285-3p, hsa-miR-129-1-3p, hsa-miR-129-2-3p, hsa-miR-129-5p, hsa-miR-1293, hsa-miR-1295b-3p, hsa-miR-1297, hsa-miR-1301-3p, hsa-miR-1303, hsa-miR-1304-3p, hsa-miR-1304-5p, hsa-miR-1305, hsa-miR-130a-3p, hsa-miR-130a-5p, hsa-miR-130b-3p, hsa-miR-130b-5p, hsa-miR-1323, hsa-miR-1324, hsa-miR-134-3p, hsa-miR-1343-3p, hsa-miR-135a-5p, hsa-miR-135b-5p,
hsa-miR-137-3p, hsa-miR-138-1-3p, hsa-miR-139-3p, hsa-miR-140-3p, hsa-miR-141-3p, hsa-miR-141-5p, hsa-miR-142-3p, hsa-miR-1468-3p, hsa-miR-146a-3p, hsa-miR-146a-5p, hsa-miR-146b-5p, hsa-miR-148a-3p, hsa-miR-148b-3p, hsa-miR-149-5p, hsa-miR-150-5p, hsa-miR-153-3p, hsa-miR-153-5p, hsa-miR-154-5p, hsa-miR-155-5p, hsa-miR-15a-5p, hsa-miR-15b-5p, hsa-miR-16-5p, hsa-miR-17-5p, hsa-miR-181a-5p, hsa-miR-181b-5p,
hsa-miR-181c-5p, hsa-miR-181d-5p, hsa-miR-182-5p, hsa-miR-1825, hsa-miR-183-5p, hsa-miR-185-5p, hsa-miR-186-3p, hsa-miR-186-5p, hsa-miR-187-5p, hsa-miR-190a-3p, hsa-miR-1911-5p, hsa-miR-192-5p, hsa-miR-193a-5p, hsa-miR-193b-5p, hsa-miR-194-5p, hsa-miR-195-5p, hsa-miR-196a-3p, hsa-miR-196a-5p, hsa-miR-196b-5p, hsa-miR-197-3p, hsa-miR-1972, hsa-miR-1976, hsa-miR-199a-5p, hsa-miR-199b-5p, hsa-miR-19a-3p,
hsa-miR-19b-3p, hsa-miR-200b-3p, hsa-miR-200c-3p, hsa-miR-202-3p, hsa-miR-203a-3p, hsa-miR-204-5p, hsa-miR-205-5p, hsa-miR-2054, hsa-miR-20a-3p, hsa-miR-20a-5p, hsa-miR-20b-5p, hsa-miR-21-5p, hsa-miR-211-5p, hsa-miR-2114-3p, hsa-miR-2116-3p, hsa-miR-214-3p, hsa-miR-214-5p, hsa-miR-215-5p, hsa-miR-216a-3p, hsa-miR-216b-5p, hsa-miR-218-1-3p, hsa-miR-218-5p, hsa-miR-22-3p, hsa-miR-221-3p, hsa-miR-222-3p,
hsa-miR-223-3p, hsa-miR-223-5p, hsa-miR-2276-5p, hsa-miR-2278, hsa-miR-23a-3p, hsa-miR-23a-5p, hsa-miR-23b-3p, hsa-miR-23b-5p, hsa-miR-23c, hsa-miR-24-3p, hsa-miR-25-3p, hsa-miR-2681-5p, hsa-miR-26a-5p, hsa-miR-26b-5p, hsa-miR-27a-3p, hsa-miR-27b-3p, hsa-miR-2861, hsa-miR-296-3p, hsa-miR-297, hsa-miR-298, hsa-miR-29a-5p, hsa-miR-29b-1-5p, hsa-miR-29c-3p, hsa-miR-29c-5p, hsa-miR-300,
hsa-miR-301a-3p, hsa-miR-301a-5p, hsa-miR-301b-3p, hsa-miR-301b-5p, hsa-miR-302a-3p, hsa-miR-302a-5p, hsa-miR-302b-3p, hsa-miR-302b-5p, hsa-miR-302c-3p, hsa-miR-302c-5p, hsa-miR-302d-3p, hsa-miR-302d-5p, hsa-miR-302e, hsa-miR-302f, hsa-miR-3074-5p, hsa-miR-30a-3p, hsa-miR-30d-3p, hsa-miR-30d-5p, hsa-miR-30e-3p, hsa-miR-3124-3p, hsa-miR-3126-5p, hsa-miR-3127-3p, hsa-miR-3129-3p, hsa-miR-3133, hsa-miR-3135a,
hsa-miR-3140-3p, hsa-miR-3143, hsa-miR-3146, hsa-miR-3148, hsa-miR-3150b-3p, hsa-miR-3153, hsa-miR-3154, hsa-miR-3156-3p, hsa-miR-3158-5p, hsa-miR-3161, hsa-miR-3162-3p, hsa-miR-3163, hsa-miR-3165, hsa-miR-3167, hsa-miR-3170, hsa-miR-3173-3p, hsa-miR-3180, hsa-miR-3180-3p, hsa-miR-3180-5p, hsa-miR-3183, hsa-miR-3187-5p, hsa-miR-3191-5p, hsa-miR-3192-3p, hsa-miR-3195, hsa-miR-3196,
hsa-miR-32-5p, hsa-miR-3202, hsa-miR-320a-3p, hsa-miR-320e, hsa-miR-326, hsa-miR-328-3p, hsa-miR-328-5p, hsa-miR-329-5p, hsa-miR-330-5p, hsa-miR-335-5p, hsa-miR-338-3p, hsa-miR-338-5p, hsa-miR-342-3p, hsa-miR-342-5p, hsa-miR-345-3p, hsa-miR-346, hsa-miR-34a-3p, hsa-miR-34a-5p, hsa-miR-34c-3p, hsa-miR-3529-3p, hsa-miR-3606-3p, hsa-miR-3609, hsa-miR-361-3p, hsa-miR-3613-3p, hsa-miR-3615,
hsa-miR-3616-5p, hsa-miR-3619-5p, hsa-miR-3620-3p, hsa-miR-3622a-3p, hsa-miR-3622a-5p, hsa-miR-3622b-3p, hsa-miR-363-3p, hsa-miR-363-5p, hsa-miR-3655, hsa-miR-365a-3p, hsa-miR-3661, hsa-miR-3662, hsa-miR-3666, hsa-miR-367-3p, hsa-miR-3675-3p, hsa-miR-3679-3p, hsa-miR-3681-3p, hsa-miR-3685, hsa-miR-3689d, hsa-miR-369-3p, hsa-miR-3692-3p, hsa-miR-372-3p, hsa-miR-373-3p, hsa-miR-374a-5p, hsa-miR-374b-5p,
hsa-miR-377-5p, hsa-miR-378a-5p, hsa-miR-378g, hsa-miR-381-3p, hsa-miR-382-5p, hsa-miR-384, hsa-miR-3908, hsa-miR-3912-5p, hsa-miR-3913-3p, hsa-miR-3919, hsa-miR-3920, hsa-miR-3921, hsa-miR-3924, hsa-miR-3925-5p, hsa-miR-3927-3p, hsa-miR-3934-5p, hsa-miR-3940-3p, hsa-miR-3960, hsa-miR-3973, hsa-miR-3978, hsa-miR-410-3p, hsa-miR-412-3p, hsa-miR-423-3p, hsa-miR-424-5p, hsa-miR-4258,
hsa-miR-4263, hsa-miR-4278, hsa-miR-4279, hsa-miR-4282, hsa-miR-4284, hsa-miR-4287, hsa-miR-429, hsa-miR-4295, hsa-miR-4301, hsa-miR-431-5p, hsa-miR-4310, hsa-miR-4311, hsa-miR-4312, hsa-miR-4324, hsa-miR-4326, hsa-miR-4328, hsa-miR-433-3p, hsa-miR-4418, hsa-miR-4421, hsa-miR-4423-3p, hsa-miR-4436b-3p, hsa-miR-4438, hsa-miR-4446-5p, hsa-miR-4451, hsa-miR-4455,
hsa-miR-4458, hsa-miR-4463, hsa-miR-4464, hsa-miR-4465, hsa-miR-4467, hsa-miR-4468, hsa-miR-4469, hsa-miR-4476, hsa-miR-4483, hsa-miR-4485-5p, hsa-miR-4486, hsa-miR-4488, hsa-miR-4500, hsa-miR-4502, hsa-miR-450a-1-3p, hsa-miR-450b-3p, hsa-miR-4510, hsa-miR-451a, hsa-miR-452-5p, hsa-miR-4521, hsa-miR-4524a-5p, hsa-miR-4524b-3p, hsa-miR-4524b-5p, hsa-miR-454-3p, hsa-miR-455-3p,
hsa-miR-4632-5p, hsa-miR-4638-3p, hsa-miR-4639-5p, hsa-miR-4650-5p, hsa-miR-4651, hsa-miR-4652-3p, hsa-miR-4653-5p, hsa-miR-4659a-3p, hsa-miR-4659b-3p, hsa-miR-4664-5p, hsa-miR-4666a-3p, hsa-miR-4667-3p, hsa-miR-4667-5p, hsa-miR-4668-3p, hsa-miR-4668-5p, hsa-miR-4671-3p, hsa-miR-4676-3p, hsa-miR-4682, hsa-miR-4683, hsa-miR-4685-3p, hsa-miR-4691-5p, hsa-miR-4693-5p, hsa-miR-4695-3p, hsa-miR-4697-5p, hsa-miR-4698,
hsa-miR-4699-3p, hsa-miR-4700-5p, hsa-miR-4701-3p, hsa-miR-4705, hsa-miR-4712-5p, hsa-miR-4713-3p, hsa-miR-4713-5p, hsa-miR-4716-3p, hsa-miR-4716-5p, hsa-miR-4722-3p, hsa-miR-4723-3p, hsa-miR-4724-3p, hsa-miR-4731-5p, hsa-miR-4734, hsa-miR-4735-5p, hsa-miR-4738-3p, hsa-miR-4742-3p, hsa-miR-4743-3p, hsa-miR-4748, hsa-miR-4753-3p, hsa-miR-4755-5p, hsa-miR-4760-3p, hsa-miR-4761-5p, hsa-miR-4762-3p, hsa-miR-4766-5p,
hsa-miR-4768-5p, hsa-miR-4769-3p, hsa-miR-4772-3p, hsa-miR-4775, hsa-miR-4784, hsa-miR-4795-3p, hsa-miR-4795-5p, hsa-miR-4796-3p, hsa-miR-4799-5p, hsa-miR-483-3p, hsa-miR-484, hsa-miR-486-3p, hsa-miR-486-5p, hsa-miR-488-5p, hsa-miR-489-3p, hsa-miR-490-5p, hsa-miR-494-3p, hsa-miR-497-5p, hsa-miR-498-5p, hsa-miR-499a-3p, hsa-miR-499b-3p, hsa-miR-5002-3p, hsa-miR-5006-3p, hsa-miR-500a-5p, hsa-miR-500b-3p,
hsa-miR-501-5p, hsa-miR-5011-5p, hsa-miR-503-5p, hsa-miR-504-3p, hsa-miR-504-5p, hsa-miR-5047, hsa-miR-505-3p, hsa-miR-507, hsa-miR-5087, hsa-miR-509-3-5p, hsa-miR-509-5p, hsa-miR-510-3p, hsa-miR-511-3p, hsa-miR-511-5p, hsa-miR-512-3p, hsa-miR-512-5p, hsa-miR-513a-3p, hsa-miR-513c-3p, hsa-miR-515-5p, hsa-miR-5189-5p, hsa-miR-518a-5p, hsa-miR-5197-3p, hsa-miR-519d-3p, hsa-miR-519e-5p, hsa-miR-520a-3p,
hsa-miR-520a-5p, hsa-miR-520b-3p, hsa-miR-520c-3p, hsa-miR-520d-3p, hsa-miR-520e-3p, hsa-miR-520g-3p, hsa-miR-520h, hsa-miR-525-5p, hsa-miR-526b-3p, hsa-miR-527, hsa-miR-532-3p, hsa-miR-542-3p, hsa-miR-544b, hsa-miR-545-5p, hsa-miR-548a-3p, hsa-miR-548ac, hsa-miR-548ae-3p, hsa-miR-548ag, hsa-miR-548ah-3p, hsa-miR-548ah-5p, hsa-miR-548ai, hsa-miR-548aj-3p, hsa-miR-548aj-5p, hsa-miR-548am-3p, hsa-miR-548an,
hsa-miR-548aq-3p, hsa-miR-548ar-3p, hsa-miR-548aw, hsa-miR-548az-3p, hsa-miR-548az-5p, hsa-miR-548ba, hsa-miR-548bb-3p, hsa-miR-548c-3p, hsa-miR-548d-3p, hsa-miR-548e-3p, hsa-miR-548f-3p, hsa-miR-548f-5p, hsa-miR-548g-5p, hsa-miR-548h-3p, hsa-miR-548j-3p, hsa-miR-548l, hsa-miR-548n, hsa-miR-548o-3p, hsa-miR-548t-5p, hsa-miR-548v, hsa-miR-548x-3p, hsa-miR-548x-5p, hsa-miR-548z, hsa-miR-550b-3p, hsa-miR-552-5p,
hsa-miR-557, hsa-miR-5571-3p, hsa-miR-5571-5p, hsa-miR-5582-3p, hsa-miR-5582-5p, hsa-miR-5583-5p, hsa-miR-5584-5p, hsa-miR-5585-3p, hsa-miR-5586-3p, hsa-miR-561-3p, hsa-miR-567, hsa-miR-5692a, hsa-miR-5692b, hsa-miR-5692c, hsa-miR-5693, hsa-miR-5695, hsa-miR-5697, hsa-miR-5699-3p, hsa-miR-570-5p, hsa-miR-5700, hsa-miR-573, hsa-miR-574-3p, hsa-miR-574-5p, hsa-miR-576-5p, hsa-miR-577,
hsa-miR-580-3p, hsa-miR-583, hsa-miR-590-3p, hsa-miR-596, hsa-miR-599, hsa-miR-604, hsa-miR-605-5p, hsa-miR-607, hsa-miR-6077, hsa-miR-608, hsa-miR-6080, hsa-miR-6083, hsa-miR-6086, hsa-miR-612, hsa-miR-6124, hsa-miR-6127, hsa-miR-6129, hsa-miR-6130, hsa-miR-6133, hsa-miR-6134, hsa-miR-615-3p, hsa-miR-615-5p, hsa-miR-6165, hsa-miR-619-5p, hsa-miR-622,
hsa-miR-623, hsa-miR-627-3p, hsa-miR-628-5p, hsa-miR-629-3p, hsa-miR-630, hsa-miR-631, hsa-miR-634, hsa-miR-637, hsa-miR-638, hsa-miR-640, hsa-miR-642a-5p, hsa-miR-646, hsa-miR-647, hsa-miR-6506-5p, hsa-miR-6509-5p, hsa-miR-6512-5p, hsa-miR-6513-3p, hsa-miR-6516-5p, hsa-miR-656-3p, hsa-miR-660-3p, hsa-miR-662, hsa-miR-664b-5p, hsa-miR-670-3p, hsa-miR-6727-3p, hsa-miR-6730-5p,
hsa-miR-6732-3p, hsa-miR-6732-5p, hsa-miR-6733-5p, hsa-miR-6734-5p, hsa-miR-6735-3p, hsa-miR-6735-5p, hsa-miR-6736-3p, hsa-miR-6736-5p, hsa-miR-6737-5p, hsa-miR-6739-5p, hsa-miR-6741-5p, hsa-miR-6742-3p, hsa-miR-6745, hsa-miR-6747-3p, hsa-miR-6747-5p, hsa-miR-6748-3p, hsa-miR-6749-3p, hsa-miR-6749-5p, hsa-miR-6750-5p, hsa-miR-6754-3p, hsa-miR-6756-3p, hsa-miR-6756-5p, hsa-miR-6757-5p, hsa-miR-6762-3p, hsa-miR-6766-5p,
hsa-miR-6769a-3p, hsa-miR-6769b-3p, hsa-miR-6770-5p, hsa-miR-6772-3p, hsa-miR-6778-3p, hsa-miR-6780a-3p, hsa-miR-6782-3p, hsa-miR-6783-3p, hsa-miR-6787-3p, hsa-miR-6790-3p, hsa-miR-6791-3p, hsa-miR-6792-3p, hsa-miR-6794-5p, hsa-miR-6795-3p, hsa-miR-6800-3p, hsa-miR-6800-5p, hsa-miR-6802-3p, hsa-miR-6802-5p, hsa-miR-6805-5p, hsa-miR-6807-5p, hsa-miR-6809-3p, hsa-miR-6809-5p, hsa-miR-6812-5p, hsa-miR-6814-3p, hsa-miR-6814-5p,
hsa-miR-6816-3p, hsa-miR-6816-5p, hsa-miR-6817-3p, hsa-miR-6817-5p, hsa-miR-6819-5p, hsa-miR-6820-5p, hsa-miR-6821-3p, hsa-miR-6822-3p, hsa-miR-6822-5p, hsa-miR-6823-3p, hsa-miR-6826-3p, hsa-miR-6829-3p, hsa-miR-6831-5p, hsa-miR-6832-3p, hsa-miR-6832-5p, hsa-miR-6833-3p, hsa-miR-6834-5p, hsa-miR-6838-5p, hsa-miR-6844, hsa-miR-6845-3p, hsa-miR-6847-5p, hsa-miR-6849-3p, hsa-miR-6851-5p, hsa-miR-6852-5p, hsa-miR-6855-5p,
hsa-miR-6860, hsa-miR-6867-3p, hsa-miR-6867-5p, hsa-miR-6869-5p, hsa-miR-6872-5p, hsa-miR-6873-3p, hsa-miR-6875-3p, hsa-miR-6875-5p, hsa-miR-6876-5p, hsa-miR-6879-5p, hsa-miR-6880-3p, hsa-miR-6880-5p, hsa-miR-6881-3p, hsa-miR-6885-3p, hsa-miR-6885-5p, hsa-miR-6887-3p, hsa-miR-6888-5p, hsa-miR-6890-3p, hsa-miR-6891-5p, hsa-miR-6892-3p, hsa-miR-7-5p, hsa-miR-7106-5p, hsa-miR-711, hsa-miR-7110-3p, hsa-miR-7113-3p,
hsa-miR-7114-5p, hsa-miR-7151-3p, hsa-miR-7152-5p, hsa-miR-7153-5p, hsa-miR-7154-5p, hsa-miR-7155-5p, hsa-miR-7156-3p, hsa-miR-7157-5p, hsa-miR-744-5p, hsa-miR-7515, hsa-miR-760, hsa-miR-761, hsa-miR-764, hsa-miR-765, hsa-miR-766-5p, hsa-miR-769-3p, hsa-miR-770-5p, hsa-miR-7702, hsa-miR-7704, hsa-miR-7843-5p, hsa-miR-7844-5p, hsa-miR-7847-3p, hsa-miR-7852-3p, hsa-miR-7854-3p, hsa-miR-7975,
hsa-miR-7977, hsa-miR-8055, hsa-miR-8057, hsa-miR-8060, hsa-miR-8062, hsa-miR-8063, hsa-miR-8071, hsa-miR-8072, hsa-miR-8075, hsa-miR-8080, hsa-miR-8089, hsa-miR-8485, hsa-miR-873-5p, hsa-miR-876-5p, hsa-miR-885-3p, hsa-miR-889-3p, hsa-miR-892c-3p, hsa-miR-9-3p, hsa-miR-9-5p, hsa-miR-922, hsa-miR-92a-3p, hsa-miR-92b-3p, hsa-miR-93-3p, hsa-miR-93-5p, hsa-miR-942-5p,
hsa-miR-944, hsa-miR-95-5p, hsa-miR-9500, hsa-miR-98-3p, hsa-miR-98-5p

microRNA set: positive regulation of bone mineralization (GO:0030501)
